PMC6739105-aau4139 Table S5.xlsx-CMC-TCF4 TCF4
Homo sapiens, Enrichr library Rummagene transcription factors

Study: PMC6739105
Set type: gene sets mined from supplementary tables of open-access papers
Resource: https://rummagene.com/

Genes (53):
- CHRM3 (cholinergic receptor muscarinic 3)
- ARL5B (ARF like GTPase 5B)
- KBTBD2 (kelch repeat and BTB domain containing 2)
- GNB1 (G protein subunit beta 1)
- SAMTOR (S-adenosylmethionine sensor upstream of mTORC1)
- NUCB1 (nucleobindin 1)
- GAB1 (GRB2 associated binding protein 1)
- PHF6 (PHD finger protein 6)
- IBA57 (iron-sulfur cluster assembly factor IBA57)
- ARHGEF17 (Rho guanine nucleotide exchange factor 17)
- SLC1A4 (solute carrier family 1 member 4)
- DTX3 (deltex E3 ubiquitin ligase 3)
- TMEM63C (transmembrane protein 63C)
- MGAT4A (alpha-1,3-mannosyl-glycoprotein 4-beta-N-acetylglucosaminyltransferase A)
- PODXL2 (podocalyxin like 2)
- POU3F3 (POU class 3 homeobox 3)
- LCOR (ligand dependent nuclear receptor corepressor)
- BCL6 (BCL6 transcription repressor)
- PDE10A (phosphodiesterase 10A)
- PPP2R5A (protein phosphatase 2 regulatory subunit B'alpha)
- PDE3A (phosphodiesterase 3A)
- ZNF608 (zinc finger protein 608)
- CPNE2 (copine 2)
- GRIK1 (glutamate ionotropic receptor kainate type subunit 1)
- CRY1 (cryptochrome circadian regulator 1)
- ZDHHC23 (zDHHC palmitoyltransferase 23)
- SRSF6 (serine and arginine rich splicing factor 6)
- NLGN1 (neuroligin 1)
- SP1 (Sp1 transcription factor)
- CDH8 (cadherin 8)
- PDE4D (phosphodiesterase 4D)
- CEP104 (centrosomal protein 104)
- TMBIM6 (transmembrane BAX inhibitor motif containing 6)
- BBX (BBX high mobility group box domain containing)
- SOX6 (SRY-box transcription factor 6)
- ZBTB14 (zinc finger and BTB domain containing 14)
- MYCN (MYCN proto-oncogene, bHLH transcription factor)
- KLHL36 (kelch like family member 36)
- EIF4G1 (eukaryotic translation initiation factor 4 gamma 1)
- ARHGAP21 (Rho GTPase activating protein 21)
- CFAP97 (cilia and flagella associated protein 97)
- JMJD6 (jumonji domain containing 6, arginine demethylase and lysine hydroxylase)
- RORA (RAR related orphan receptor A)
- LRRC8B (leucine rich repeat containing 8 VRAC subunit B)
- ERBB4 (erb-b2 receptor tyrosine kinase 4)
- ZEB2 (zinc finger E-box binding homeobox 2)
- LIMCH1 (LIM and calponin homology domains 1)
- RBPJ (recombination signal binding protein for immunoglobulin kappa J region)
- TRIM2 (tripartite motif containing 2)
- ZBTB38 (zinc finger and BTB domain containing 38)
- ATXN1 (ataxin 1)
- TMEM108 (transmembrane protein 108)
- SEC23IP (SEC23 interacting protein)
